Organism: Gallus gallus
Source: Gene Ontology annotations
Aspect: molecular function
Evidence codes: IEA electronic annotation

Genes annotated directly (1):
- RNGTT: enables, IEA

Further genes annotated to more specific terms (1):
THG1L

GO term: RNA guanylyltransferase activity
Catalysis of the posttranscriptional addition of a guanyl residue to the 5' end of an RNA molecule.
Identifier: GO:0008192
Parent terms: is a guanylyltransferase activity; is a catalytic activity, acting on RNA
Child terms with annotated genes: mRNA guanylyltransferase activity (1); tRNA guanylyltransferase activity (1)
